Cer(d18:0/25:0)
Homo sapiens, Harmonizome dataset HMDB Metabolites of Enzymes

Link: http://www.hmdb.ca/metabolites/HMDB11770
Set type: metabolite
Association: protein-metabolite associations by manual literature curation
Measurement: association by literature curation

Genes (64):
CERT1, ASAH1, SMPD4, PIGY, CD1E, SGPL1, GBGT1, GLTP, GPAA1, PIGL, PLEKHA8P1, SGMS1, NPC2, ACER2, PIGQ, CD1A, PIGN, PIGF, PIGV, SMPD1, ACER1, PIGG, PIGC, PIGX, SPHK1,
ENPP7, PIGZ, GM2A, GBA2, ASAH2, PIGO, ASAH2B, PIGK, CD1B, PIGB, PIGW, GBA1, PIGM, PIGA, NSMAF, PLEKHA8, GLTPD2, B3GALT5, PIGH, PIGP, UGCG, UGT8, SGMS2, PIGT, CERS1,
CERK, KLRB1, PIGU, ABCA7, SMPD3, SMPD2, B3GNT5, CERS5, CD1C, LBP, GALC, PIGS, CPTP, CD1D
